# pseudoachondroplasia

Organism: Homo sapiens
Source: Rat Genome Database disease ontology annotations
Evidence codes: EXP inferred from experiment; IAGP association of genotype and phenotype; ISS sequence or structural similarity

An osteochondrodysplasia that has material basis in mutations in the COMP gene which results in short limb dwarfism.

Genes annotated directly (2):
- COMP (cartilage oligomeric matrix protein): EXP from CTD PMID:7670471; IAGP from ClinVar; IAGP from OMIM; 12 more
- MATN3 (matrilin 3): IAGP from ClinVar PMID:25741868

Identifier: DOID:0080047
Synonyms: PSACH; pseudoachondroplastic dysplasia; pseudoachondroplastic spondyloepiphyseal dysplasia; pseudoachondroplastic spondyloepiphyseal dysplasia syndrome
Parent terms: is a autosomal dominant disease; is a osteochondrodysplasia; is a achondroplasia
